starch degradation
Mus musculus, MouseCyc, ConsensusPathDB

Genes (24):
- Mgam (maltase-glucoamylase)
- Pgm1 (phosphoglucomutase 1)
- Pgm2l1 (phosphoglucomutase 2-like 1)
- Amy1 (amylase 1, salivary)
- Gbe1 (1,4-alpha-glucan branching enzyme 1)
- ENSMUSG00000070360
- Hk1 (hexokinase 1)
- Pgm3 (phosphoglucomutase 3)
- Pgm2 (phosphoglucomutase 2)
- ENSMUSG00000106877
- Hk3 (hexokinase 3)
- Pygb (brain glycogen phosphorylase)
- Amy2a2 (amylase 2a2)
- Amy2a4 (amylase 2a4)
- Pygl (liver glycogen phosphorylase)
- Hk2 (hexokinase 2)
- ENSMUSG00000116466
- Hkdc1 (hexokinase domain containing 1)
- Amy2a3 (amylase 2a3)
- Pygm (muscle glycogen phosphorylase)
- Pgm5 (phosphoglucomutase 5)
- Amy2b (amylase 2b)
- Amy2a5 (amylase 2a5)
- Ltk (leukocyte tyrosine kinase)
